GO term: positive regulation of DNA-templated DNA replication initiation
Species: Macaca mulatta
Database: Gene Ontology annotations
Description: Any process that activates or increases the frequency, rate or extent of initiation of DNA-dependent DNA replication.
Identifier: GO:0032298
Synonyms: positive regulation of DNA-dependent DNA replication initiation; up regulation of DNA replication initiation; up-regulation of DNA replication initiation; upregulation of DNA replication initiation
Parent terms: is a regulation of DNA-templated DNA replication initiation; is a positive regulation of DNA-templated DNA replication
Regulates: positively regulates DNA replication initiation
Aspect: biological process
Evidence codes: IBA biological aspect of ancestor

Genes annotated directly (1):
- CIZ1 (CDKN1A interacting zinc finger protein 1): involved in, IBA
